T84
Homo sapiens, Harmonizome dataset COSMIC Cell Line Gene CNV Profiles

Set type: cell line
Association: gene-cell line associations by copy number variation of gene across cell lines
Measurement: copy number variation by microarray

High copy number (353):
ZNF620 ZNF621 ZNF619 ENTPD3 ENTPD3-AS1 RPL14 CX3CR1 TRANK1 MOBP MIR26A1 MYD88 CCR8 PLCD1 EIF1B EPM2AIP1 STAC SLC25A38 SNORA6 VILL SLC22A13 OXSR1 SLC22A14 DCLK3 DLEC1 XYLB
RPSA APRG1 ACAA1 SCN11A SNORA64 EXOG EIF1B-AS1 SCN10A ACVR2B ACVR2B-AS1 CSRNP1 SCN5A TTC21A WDR48 CTDSPL GORASP1 MYRIP ITGA9 XIRP1 GSDME NPY OSBPL3 PALS2 STEAP1B KLRA1P
CLEC7A PRB1 RNU6-16P NPVF CYCS MAGOHB LOC100506178 LINC01559 MIR613 KLRK1 CLEC12B KLRC4 OLR1 TMEM52B KLRC1 KLRC3 KLRC2 KLRD1 GSG1 GABARAPL1 SPMIP4 HTR7P1 STYK1 KLRC4-KLRK1 EMP1
FAM234B CLEC9A MIR148A CLEC1A GPNMB TRA2A H4C16 IGF2BP3 HYCC1 HOXA-AS3 H2AJ TAS2R10 STK31 TAS2R8 HOXA10-HOXA9 SP4 FAM221A TAS2R14 RPS2P32 TOMM7 TAS2R13 RAPGEF5 HOXA2 HOXA1 HOXA9
PRH1 MIR196B CCDC126 HOTAIRM1 PRR4 HOXA3 SNORD93 HOXA11-AS WBP11 HOXA10 NUP42 YBX3 HOXA7 HOXA6 HOXA5 HOXA4 HEBP1 HNRNPA2B1 TAS2R50 EVX1 PRB3 PRH2 HOTTIP TAS2R9 KLHL7
NFE2L3 MALSU1 CLK2P1 HOXA13 IL6 HOXA11 GPRC5D TAS2R7 LOC541472 PRB4 LOC100506314 CBX3 KIAA0087 ETV6 SMCO3 DNAH11 LINC02860 RNU6-19P LOH12CR2 RERG HIBADH ARHGDIB GRIN2B LOC441204 PDE6H
ERP27 MGP SNX10 SKAP2 MANSC1 LRP6 C12orf60 CDCA7L ART4 LOC100131257 STRAP SP8 BCL2L14 TAX1BP1 SKP1P2 EPS8 ITGB8 BORCS5 JAZF1 ABCB5 RPL23P8 PTPRO MACC1-AS1 DERA POLR1F
MACC1 SLC15A5 TMEM196 LMO3 LOC283914 MIR3146 TWIST1 C1GALT1 FERD3L PRPS1L1 HDAC9 RPA3 SNX13 MIOS GLCCI1 COL28A1 AHR ICA1 COXFA4 NXPH1 PHF14 AGR3 ARL4A SCIN AGR2
TSPAN13 ETV1 CRPPA LRRC72 ANKMY2 VWDE MEOX2 AGMO TMEM106B SOSTDC1 SNORD56 THSD7A DGKB PER3P1 ZXDB CTNNB1 LRRFIP2 MIR128-2 MLH1 ARPP21 GOLGA4 SPIN3 SPIN2B SPIN2A FAAH2
SNORA62 CD69 CLEC12A DDX47 APOLD1 KLRF2 CLEC1B CLEC2D KLRB1 PRB2 RPL13AP20 KLRF1 CDKN1B GPRC5A CLECL1 LOC374443 CLEC2A CLEC2B TAS2R46 TAS2R30 TAS2R19 TAS2R31 CREBL2 TAS2R43 TAS2R42
MIR614 LOC100129361 GUCY2C PRH1-PRR4 KLHL7-DT GPR19 PLBD1 TAS2R20 ATF7IP DUSP16 MIR1244-1 RERGL LOC100130700 LOC146481 MGST1 SNORD65 CAPZA3 PIK3C2G PLCZ1 MIR3974 SLCO1C1 ALG10 AEBP2 PDE3A LOC100506393
PLEKHA5 SLCO1B3 FGD4 SLCO1B1 SLCO1B7 IAPP H3-5 RECQL PYROXD1 RESF1 RNU6-78P GOLT1B SLCO1A2 PKP2 GYS2 SYT10 LDHB DENND5B-AS1 ETFBKMT DNM1L AMN1 BZW2 TSPAN11 DENND5B YARS2
DDX11-AS1 DDX11 BICD1 LINC00941 KCNJ8 TMTC1 OVOS2P FLJ13224 SINHCAF SNORA75 OVCH1-AS1 FAR2 IPO8 ERGIC2 CAPRIN2 OVCH1 ST8SIA1 CMAS ABCC9 MANSC4 KLHL42 MRPS35 REP15 CCDC91 ETNK1
PPFIBP1 PTHLH C2CD5 SMCO2 FGFR1OP2 BMAL2 TM7SF3 C12orf71 MED21 BHLHE41 INTS13 STK38L MIR920 RASSF8-AS1 RASSF8 MIR4302 SSPN ITPR2 LINC00477 SOX5 LINC02909 BCAT1 IRAG2 DNAI7 ETFRF1
KRAS ADAM6 LINC00226

Low copy number (12):
FLRT3, SETMAR, BHLHE40-AS1, BHLHE40, ITPR1, SUMF1, EGOT, LOC642414, FAM66A, CCSER1, MACROD2, LOC649352
